Transcription factor: E2F6 (E2F transcription factor 6)
Species: Homo sapiens
Database: ChEA3 tissue library, pancreas
Content: genes co-expressed with the factor in samples of this tissue

Co-expressed genes (300):
IPPK, STARD3NL, COQ10B, GYG1, ATP6V1H, HSF2, DBR1, IFT57, MISO1, SLC71A1, OSCP1, MOAP1, RAB2A, RAB18, TMED2, RTCB, ZNF658, CRY1, PPP2CA, WTAP, VAPA, AAGAB, ASNSD1, C2orf69, CAPZA2,
HNRNPH2, TSNAX, PELO, ZUP1, CFAP184, FBXO33, SLC25A32, UBE2D1, SBDS, CLGN, UBE2FP1, TMEM38B, ZNF658B, ZBTB6, GHITM, RFK, TBK1, MORF4L2, NR1D2, H3-3B, XRCC6, PRMT9, TVP23B, TSN, TAF7,
DNAJB14, ANKMY2, PSMD7, DYNC1LI1, ZNF622, AKIRIN1, KCMF1, DPY19L2P4, CMTM6, BEND6, TMEM9B, MRAP2, ZNF410, MOB4, DSTN, PNPLA8, ZNF639, DNAJC27, YRDC, DNAJB11, NUDT11, CBFB, ARMCX5, RAB39B, LRRC70,
FASTKD2, FNDC9, SLC35G2, BLTP3B, GNPDA2, CSRNP1, HSPA13, SARAF, PRELID3B, UBE2D2, MLF1, IL13RA2, PPP1R8, CEBPG, RWDD2A, IER3IP1, SFMBT1, LRRN3, ETF1, SMARCE1, DNAJB9, SLC25A46, CNOT7, YWHAQ, ZNF433,
PEX2, RBMXL1, ABHD17B, SLC35B1, HSPA9, TMED7, NAA30, TBC1D15, PRKRA, NT5C1B, UPRT, MAPK6, EFCAB7, UOX, ARPP19, SEC22C, RP11-727A23.1, NAP1L2, RBM3, FAM199X, DYNLT3, PITHD1, PIGA, TMEM200A, RP11-555K12.1,
POC5, PSMD14, JHY, ZNF24, RAB5A, CNBP, PAIP1, ADNP2, TYW2, BZW1, TOR1AIP1, RRN3, MAPRE1, EAF1, ZIM2, RHEB, GTF2B, THUMPD3, YIPF5, RAB11FIP2, PPP4R2, CXCL8, OAT, GPRASP2, ARFIP2,
TOMM20, MARCHF5, HERPUD1, SMU1, CD83, RBM27, ZBTB43, KLHL32, ACP3, SLC9C2, ZNF398, VEGFD, SBDSP1, SERINC1, RALYL, STRAP, AC144568.4, TCP10L, PPP1R2, BAG5, RP11-478C6.2, ARMC1, RSL24D1, UFM1, NEIL2,
TAS2R64P, RANBP6, PON3, TRUB1, TOMM70, RIOK2, ZIK1, RWDD4, MMADHC, ZNF304, FAM168B, ARMC2, ATAD1, CHMP2B, INTS12, TAF11, PAQR3, GFM1, ATMIN, STX12, RRAGC, RP11-26J3.4, GINM1, SHLD3, CYLD,
RNF6, KBTBD4, CDKN2AIP, DHX9, CFAP20, YTHDF2, CHST10, TPD52, MATCAP2, SNX4, TMEM167B, NKIRAS1, DNAI3, ARL8B, HNRNPK, CHMP1B, EIF4E, DDX1, SLBP, PLEKHF2, CBY3, RP11-471L13.3, PFN2, ABHD13, ZRANB1,
MTCO1P35, AC022153.1, NAT16, BBS4, TCEA1, CCDC126, SELENOS, PPP6C, RETREG1, RAB1A, CIBAR1, MMP20, FBXO21, ZNF365, IDH3A, TSPAN13, TSHB, NANP, SLC30A9, UBA2, ALKBH5, HNRNPC, ANKRD42, TMX4, ABCB7,
CHIC2, CDK20, IMPA1, MTND5P16, MAP1LC3B, ODF4, ATG5, TADA2B, RNF138, ANKRD18EP, MTND6P6, DNAJC25, TAF9B, CFAP141, DDX20, ST13, MORF4L1, PCNP, PNO1, SRSF3, MIS12, GTF3C4, ZNF263, ZNF77, SRP54,
C22orf42, FBXL5, ZSCAN12, USP50, SAMD8, RP13-395E19.4, C9orf72, SMN2, PSMC1, TWF1, RP11-452K12.6, TRMT11, SUCO, PPM1B, COPS2, NXF2, TCAF2P1, KLHL15, TMEM128, AC006539.6, VMA21, TNPO1, CTD-2525I3.8, CTC-429C10.7, ENOPH1
